# Marijuana Use

Organism: Homo sapiens
Source: Harmonizome dataset DisGeNET Gene-Disease Associations
Set type: disease
Association: gene-disease associations curated from genetic association studies
Measurement: genetic association by data aggregation from genome-wide association and other genetic association studies

Genes (32):
- NBEAL1 (neurobeachin like 1)
- UBE2Z (ubiquitin conjugating enzyme E2 Z)
- KANK2 (KN motif and ankyrin repeat domains 2)
- CNR2 (cannabinoid receptor 2)
- DRD4 (dopamine receptor D4)
- WASF1 (WASP family member 1)
- AP5M1 (adaptor related protein complex 5 subunit mu 1)
- INSRR (insulin receptor related receptor)
- OXTR (oxytocin receptor)
- CALM1 (calmodulin 1)
- CACYBP (calcyclin binding protein)
- GAD1 (glutamate decarboxylase 1)
- CRP (C-reactive protein)
- MAPK14 (mitogen-activated protein kinase 14)
- WASF3 (WASP family member 3)
- CAMKMT (calmodulin-lysine N-methyltransferase)
- WAS (WASP actin nucleation promoting factor)
- TP53INP1 (tumor protein p53 inducible nuclear protein 1)
- CNR1 (cannabinoid receptor 1)
- RBM14-RBM4 (RBM14-RBM4 readthrough)
- BSND (barttin CLCNK type accessory subunit beta)
- CYP2A6 (cytochrome P450 family 2 subfamily A member 6)
- TSACC (TSSK6 activating cochaperone)
- USE1 (unconventional SNARE in the ER 1)
- NR1I2 (nuclear receptor subfamily 1 group I member 2)
- RBM14 (RNA binding motif protein 14)
- CALM2 (calmodulin 2)
- CALM3 (calmodulin 3)
- KRIT1 (KRIT1 ankyrin repeat containing)
- JTB (jumping translocation breakpoint)
- ARL2BP (ARF like GTPase 2 binding protein)
- CST3 (cystatin C)

Link: https://www.disgenet.org/browser/0/1/0/C4316909
